# 94T778

Organism: Homo sapiens
Source: Enrichr library DepMap CRISPR GeneDependency CellLines 2023
Set type: genes whose CRISPR knockout reduces the fitness of a cancer cell line
Resource: https://depmap.org/

Genes (452):
LCE3A, INTS14, SSR2, THOC6, CDIN1, CDS2, ERCC6L, POLR1G, PTK2, MRPL20, ZFP36L1, ITGB5, KCNC2, MEN1, CHTF8, ASPM, TADA2A, HDDC3, CERS3, EXOC4, MSL1, MIMS1, TAF1D, ARID2, TRNAU1AP,
VPS16, UNC50, HNRNPD, YAP1, HSF1, LAMTOR4, TRUB2, C18ORF21, PXN, CHD1, MYO9A, MIPEP, TEN1, BRK1, MRPS18C, VEZT, CHCHD5, COG6, TLN1, NSFL1C, TBL1XR1, KMT2A, CITED4, GOSR1, UGCG,
CTC1, MGAT1, PSTK, SLX9, RTTN, PCNP, METTL13, DLG5, MRPL47, MRPL12, SAP130, SOS1, MRPS28, PSMG1, DOCK7, UCHL5, MAPKAP1, OTUD5, SVBP, YEATS2, MDM2, ALX3, PNISR, UVRAG, VCL,
CAND1, EIF5B, BRAT1, ADRM1, RTRAF, DUXA, PRB2, NONO, FGFR1, TIPARP, DDX28, VPS53, TEDC1, DDA1, PIGU, AMY2A, RAPGEF6, USE1, INPP5K, MATR3, CEP44, XYLT2, INTS15, CSDE1, KMT2D,
RBM33, BCAR3, CMIP, ZFR, SLC25A38, TRMT10C, PDCL3, WDR73, DNAJC2, HS2ST1, UGP2, RANBP1, WARS2, NARS2, API5, BRCA1, FAF2, TFPT, TAF13, CRK, MRPS35, MAEA, COG4, TNPO1, TRAPPC2L,
DET1, HNRNPA1, SLX4, CEP295, CBLL1, ORC3, ACVR1B, SSBP1, NACA2, MRPS6, RNF25, MRPS26, POM121, PAK4, TACC3, ITGAV, FUBP1, MRPL40, GATAD1, BIRC6, PTPN1, ARHGEF25, WDR26, DICER1, SEC62,
MORF4L1, MRPS25, NFKBIE, TUBD1, HMGN1, GTF3C6, UBR5, EFNA5, NDE1, C1orf105, RNF168, TRIO, STT3A, AAAS, BARD1, AARS2, CNOT7, FZR1, TIAL1, ACSL3, SEPTIN9, GADD45GIP1, CEP350, FOSL1, MRPS17,
CSH2, PDK2, TUFM, MRPS33, OST4, DCTN1, XRCC4, ADAT2, PRORP, PKN2, ATXN10, ELOF1, ADGRF5, MRE11, PARS2, KIFC1, QRSL1, COG2, MRPL14, MRPL28, RBM18, BRD7, UFM1, SHOC2, ARHGAP11A,
ZNF593, MRPS18B, KDSR, RICTOR, RBSN, RPUSD4, PTCD1, EIF3L, NUP58, LIN7C, CEP152, TUBE1, CDH2, GLIPR1L1, VPS52, PRKAR1A, CBFB, KATNB1, LARS2, NUP35, TEDC2, CWC25, DOLPP1, COIL, CCDC12,
FBXO42, C19orf25, HNRNPA2B1, TSC22D2, TBX3, EARS2, BRD2, IMMT, UBALD2, EIF5AL1, POC1A, UFL1, NDFIP2, MRPL16, DAZAP1, MRPS9, WDR59, PLEKHM1, KCTD10, MRPL15, HSD17B10, PTBP1, EXTL3, CIP2A, CPM,
CD276, ALG10B, RAD51B, RBM10, UFC1, H2AZ2, CSK, PAX8, EIF3K, SCYL1, GOLGA6D, CAMKK2, STT3B, VPS54, UBE2V1, POLR2M, RAB7A, KRTAP5-3, PLCXD3, HAO2, C3orf38, ALG8, YTHDF2, BAP1, IKBKG,
TUBB4B, MRPL19, LMNB1, NFE2L3, CD2BP2, CEP43, COG5, TRMT61A, SPTSSA, MPRIP, TRAPPC13, FOXO3B, GET4, ARPC2, BCAR1, COMMD6, ZSWIM8, MIOS, TEFM, FLCN, GOLT1B, EXOC2, UBA6, CCDC43, TM9SF2,
EXOC8, KPNA2, LENG1, RELA, SUZ12, FNIP1, MBTD1, PHF12, PTAR1, UBE2H, FERMT2, KMT5B, PSIP1, BCAP31, SIM2, MYOC, NCKAP1, ARID1A, LIG1, PRCC, PMVK, SETD2, SEPHS2, TBC1D10B, COG7,
B4GALNT1, LRRC37A2, NFYA, TEAD1, PRPF39, LSM14A, LPAR1, IDH3A, SFTA2, ELMO2, SOX1, FGFR1OP2, BRCA2, DDX19A, PRRC2C, AIFM1, DHX29, ZRANB2, TPRKB, AK2, H3-3B, PTTG1, ADAT3, RHOG, TIGD3,
C1QBP, BECN1, RSU1, UBA5, TIPRL, CCDC6, BET1, MRPL58, EEFSEC, STK11, NSMCE2, ARID4B, GMNN, MDC1, RGPD4, SEPTIN2, SMARCC2, JUN, DSCC1, SPTLC2, ZC3H10, LMNA, GET1, NR2C1, DNLZ,
PNKP, MESD, MED10, SERF2, TAF4, CHTF18, ESCO2, SLC25A26, EXT1, PROCA1, GFM1, TMCO6, FARS2, VPS39, BNC1, ARF1, AGAP9, MRPL23, DDX1, OR4C46, DIDO1, PIGW, PCNX3, SCAF1, C9orf78,
MRPL11, ELAVL1, USP1, TRIR, MRPS27, CYP27B1, LEMD2, TXNRD1, SLC35B2, CAMLG, VPS26A, USF2, XRCC2, WWTR1, RNF11, EGLN1, PPP1R35, DOT1L, SEPSECS, MRPL24, UBIAD1, DERL2, ANAPC13, PABIR1, TWNK,
GON4L, PDS5B, GUCA2A, ATAD5, RBM6, RARS2, ATP13A1, GJA3, AKIRIN1, NFRKB, SMARCC1, TRMT6, NSRP1, STARD7, ITGB3, PALB2, HMGA2, MARCHF9, MRPS2, KXD1, UFSP2, TFG, CNN2, FOXK1, MARK2,
ZNF705B, GLIPR1
